Set: Familial multiple trichoepitheliomata
Species: Homo sapiens
Database: Enrichr library DisGeNET
Set type: genes associated with a disease
Resource: https://www.disgenet.org

Genes (160):
AFAP1, PGR, MYC, APOB, C9, EIF4A2, GSN, BRCA2, MSR1, CYLD, IL18, MIR145, VEGFA, SEC14L3, MDM2, WIF1, VDR, AFAP1-AS1, INHBA, MIR106B, TNNT1, CDH1, FHIT, PPIE, IL18RAP,
MIR378A, ERCC2, CDK4, GSTP1, GHRL, RUNX3, MEGF8, MIR31, SMO, EIF4G1, MIR21, PTPRC, MMP3, IGF1, MIR133B, SELENBP1, CTHRC1, EIF4E, MRPL28, FABP6, BARX1, OMA1, IGF2, CTNNBL1, GPX7,
IGFBP3, MAP2K1, RPS6KB1, MLH1, RFC3, IL1B, TFF1, FOXF1, CTSE, ALDH1A2, RUNX1, RAC1, HPP1, VTA1, HNF1A-AS1, MIR205, MIR15B, S100A9, LCE1E, PIK3CG, SF3B6, LAMTOR2, GDF7, FKBP4, CYP17A1,
RORC, SAFB, SLC67A1, CCND1, MGMT, MIR192, EGFR, TIMP3, FUT4, JMJD1C, AXL, AKAP12, AKT1, CDK2AP2, ERBB2, MIR200A, MIR106A, AKR1B10, PKP1, TAC1, CDKN2A, MIR375, MTOR, MIR217, SUB1,
GPX2, GLI1, ERCC1, LEP, KLK7, MIR210, MT-CO2, ELMO1, CD55, INSIG2, BTG3, PIK3CB, NOC2L, TBX5, NELL1, PIK3CD, PPARG, RPP14, MIR155HG, HSP90B1, TP53, APC, CDK9, GHR, DMD,
NXT1, PIK3CA, GJC2, PTGS2, HOMER2, CDK6, ADIPOQ, XRCC1, TNF, ESR1, MIR203A, BNC2, CDKN2B, TAP2, ARID1A, TERT, AHR, COX8A, ERBB3, MIR148A, SMAD4, EGF, CDH13, SLC10A2, BECN1,
TNFRSF12A, MMP1, IGFBP2, SPP1, MET, ENG, RIN2, ANXA1, WWOX, DAD1
